# eyg-1 (Homeobox domain-containing protein)

Organism: Caenorhabditis elegans
Source: TFLink, small- and large-scale evidence

Targets (31):
ears-2, plrg-1, mom-1, mtcu-2, snr-1, copz-1, emb-1, rpl-3, hach-1, mars-1, rpl-37A, chst-1, nmad-1, sec-3, twk-5, spd-5, snx-13, lev-9, cyn-4, sec-15, npp-6, sre-23, mlcd-1, prp-19, eel-1,
idhg-1, pcrg-1, nhr-255, mrpl-23, mrps-28, tasp-1
